Structure: ventral cibarial sense organ neuron of proximal sensillum
Species: Drosophila melanogaster
Database: Alliance of Genome Resources curated wild-type expression
Description: Gustatory receptor neuron that innervates the proximal sensillum of the ventral cibarial sense organ of the adult pharynx. There are two of these per sensillum.
Identifier: FBbt:00004025
Parent terms: is a ventral cibarial sense organ neuron

Genes expressed here (3):
- Gr22e (Gustatory receptor 22e): (adult stage, in situ reporter) PMID:11516643
- Gr28b (Gustatory receptor 28b): (adult stage, in situ reporter) PMID:11516643
- Gr66a (Gustatory receptor 66a): (adult stage, in situ reporter) PMID:11516643
